Organism: Saccharomyces cerevisiae S288C
Source: Alliance of Genome Resources disease annotations
Evidence codes: IEA electronic annotation

Associated genes (1):
- SST2 (GTPase-activating protein SST2): marker via orthology, IEA based on Rgs4 (Rno)

Further genes annotated to more specific terms (32):
- ABF2 (DNA-binding protein ABF2)
- ABP1 (Abp1p)
- CCH1 (calcium channel protein CCH1)
- CTA1 (catalase A)
- CTT1 (catalase T)
- ERG2 (C-8 sterol isomerase ERG2)
- FOL2 (GTP cyclohydrolase I)
- GLN4 (glutamine--tRNA ligase)
- GSP1 (Ran GTPase GSP1)
- GSP2 (Ran GTPase GSP2)
- HMX1 (Hmx1p)
- IRA1 (GTPase-activating protein IRA1)
- IRA2 (Ras GTPase activating protein IRA2)
- KEX2 (kexin KEX2)
- KRS1 (lysine--tRNA ligase KRS1)
- LAG1 (sphingosine N-acyltransferase LAG1)
- MRK1 (putative serine/threonine protein kinase MRK1)
- MYO1 (myosin 1)
- NMA1 (nicotinamide-nucleotide adenylyltransferase NMA1)
- NMA2 (nicotinamide-nucleotide adenylyltransferase NMA2)
- POL30 (proliferating cell nuclear antigen)
- PRP45 (mRNA splicing protein PRP45)
- RIM11 (serine/threonine protein kinase RIM11)
- RNA1 (GTPase-activating protein RNA1)
- RPC17 (DNA-directed RNA polymerase III subunit RPC17)
- RPS0A (40S ribosomal protein uS2 RPS0A)
- RPS0B (40S ribosomal protein uS2 RPS0B)
- SOD1 (superoxide dismutase SOD1)
- TOR1 (phosphatidylinositol kinase-related protein kinase TOR1)
- TOR2 (phosphatidylinositol kinase-related protein kinase TOR2)
- YRB1 (Ran GTPase-binding protein YRB1)
- YVC1 (Yvc1p)

Disease: lesion of sciatic nerve
Identifier: DOID:12528
Synonyms: sciatic nerve lesion; sciatic nerve lesions
Parent terms: is a mononeuritis of lower limb
Child terms with annotated genes: sciatic neuropathy (32)
